GO term: negative regulation of intracellular transport
Species: Homo sapiens
Database: Gene Ontology annotations
Description: Any process that stops, prevents, or reduces the frequency, rate or extent of the directed movement of substances within cells.
Identifier: GO:0032387
Synonyms: down regulation of intracellular transport; down-regulation of intracellular transport; downregulation of intracellular transport
Parent terms: is a regulation of intracellular transport; is a negative regulation of cellular process; is a negative regulation of transport
Regulates: negatively regulates intracellular transport
Child terms with annotated genes: negative regulation of intracellular lipid transport (5); negative regulation of nucleocytoplasmic transport (23); negative regulation of intracellular protein transport (20); negative regulation of cargo loading into COPII-coated vesicle (1); negative regulation of calcium ion import into sarcoplasmic reticulum (3); negative regulation of vacuolar transport (2); negative regulation of retrograde transport, endosome to Golgi (1); negative regulation of early endosome to late endosome transport (2); negative regulation of endocytic recycling (4)
Aspect: biological process
Evidence codes: IDA direct assay

Genes annotated directly (2):
- CRYAB (crystallin alpha B): involved in, IDA PMID:14752512
- CRYAA (crystallin alpha A): involved in, IDA PMID:14752512

Further genes annotated to more specific terms (41):
ABCA2, ALDH7A1, APOD, ARFIP1, ARHGAP1, ARHGAP8, BARD1, CABP1, CD36, CHP1, DDX39A, FAM76B, FERMT1, INSIG1, LRRK2, MDFIC, MIR17, MIR185, MIR27B, MRLN, MTMR4, NFKBIA, NUP153, PARK7, PCSK9,
PLN, RAB23, RANGAP1, RBM10, SIRT6, SLN, SNX12, SNX3, SP100, SUFU, SUMO1, TPR, UFM1, VPS35, YWHAB, YWHAE
